Structure: int2D
Species: Caenorhabditis elegans
Database: Alliance of Genome Resources curated wild-type expression
Description: Intestinal cell
Identifier: WBbt:0004353
Parent terms: is a intestinal cell

Genes expressed here (7):
- cln-3.1 (Battenin): (Nematoda Life Stage, in situ reporter) PMID:16435200
- cpr-1 (Gut-specific cysteine proteinase): (Nematoda Life Stage, in situ reporter) PMID:9761670
- elt-2 (Transcription factor elt-2): (Nematoda Life Stage, immunohistochemistry) PMID:9659934; (Nematoda Life Stage, in situ reporter) PMID:9659934
- F53H8.3 (Major facilitator superfamily (MFS) profile domain-containing protein): (Nematoda Life Stage, in situ reporter) PMID:11997343
- nhr-79 (Nuclear hormone receptor family member nhr-79;Nuclear receptor domain-containing protein): (Nematoda Life Stage, in situ reporter) PMID:11997343
- rpl-5 (Large ribosomal subunit protein uL18): (Nematoda Life Stage, in situ reporter) PMID:11997343
- srh-2 (G protein-coupled receptor;Serpentine Receptor, class H): (Nematoda Life Stage, immunohistochemistry) PMID:7781887
